GO term: calcium-dependent protein serine/threonine phosphatase regulator activity
Species: Bos taurus
Database: Gene Ontology annotations
Description: Binds to and modulates of the activity of the enzyme calcium-dependent protein serine/threonine phosphatase.
Identifier: GO:0008597
Parent terms: is a protein phosphatase regulator activity
Aspect: molecular function
Evidence codes: IBA biological aspect of ancestor; IDA direct assay

Genes annotated directly (1):
- PDPR (pyruvate dehydrogenase phosphatase regulatory subunit): enables, IDA PMID:8643510

Genes annotated directly: enables, IBA (5):
- PPP3R1 (protein phosphatase 3 regulatory subunit B, alpha)
- PPP3R2 (protein phosphatase 3 regulatory subunit B, beta)
- RCAN1 (regulator of calcineurin 1)
- RCAN2 (regulator of calcineurin 2)
- RCAN3 (RCAN family member 3)
